TGFBR2 (Homo sapiens): relations recorded in curated interaction databases

TGFBR2 interacts with AAAS (BioGRID) [PMID 28443643]; ABCB7 (BioGRID) [PMID 28443643]; ABHD12 (BioGRID) [PMID 28443643]; ACE2 (IntAct) [PMID 26867007, 28636671]; ACSL4 (BioGRID) [PMID 28443643]; ACVR1 (BioGRID) [PMID 7890683]; ACVR1B (BioGRID) [PMID 26186194, 33961781]; ACVR2A (BioGRID) [PMID 26186194, 33961781]; ACVR2B (IntAct/BioGRID) [PMID 26186194, 28514442, 33961781]; ACVRL1 (IntAct/DIP/HPRD) [PMID 10187774, 10716993, 23868260]; ADCK1 (BioGRID) [PMID 28443643]; AK2 (IntAct) [PMID 32814053]; ALDOA (BioGRID) [PMID 28443643]; AP1S1 (IntAct) [PMID 32814053]; AP2B1 (BioGRID/HPRD) [PMID 12429842]; APP (BIND/BioGRID) [PMID 21244100, 21832049]; ARFGAP3 (IntAct) [PMID 32814053]; ARHGAP1 (BioGRID) [PMID 33961781]; ARHGEF6 (BIND/BioGRID/HPRD) [PMID 15761153]; ARHGEF7 (BIND/HPRD) [PMID 15761153]; ASPH (BioGRID) [PMID 28443643]; ATF2 (BIND) [PMID 15546613]; ATG13 (IntAct) [PMID 32814053]; ATP2A3 (IntAct) [PMID 32814053]; ATP6V1A (BioGRID) [PMID 28443643].
TGFBR2 interacts with ATXN1 (IntAct) [PMID 32814053]; ATXN10 (BioGRID) [PMID 28443643]; ATXN3 (IntAct) [PMID 32814053]; AXL (BioGRID) [PMID 33961781]; BAG6 (BioGRID) [PMID 28443643]; BAHD1 (IntAct) [PMID 32814053]; BMPR1A (IntAct/BioGRID) [PMID 26186194, 28514442, 33961781]; BTRC (BioGRID) [PMID 28443643]; C1orf216 (IntAct) [PMID 32814053]; CALHM2 (BioGRID) [PMID 33961781]; CAV1 (BioGRID) [PMID 30745168]; CBL (BioGRID) [PMID 23290524, 31315051]; CCDC47 (BioGRID) [PMID 28443643]; CCNB1 (BioGRID/HPRD) [PMID 9926943]; CCNB2 (BioGRID/HPRD) [PMID 9926943]; CCT6A (IntAct) [PMID 32814053]; CD320 (BioGRID) [PMID 26186194, 33961781]; CD44 (HPRD) [PMID 12145287]; CDC42 (BioGRID) [PMID 15761153]; CDC5L (BioGRID) [PMID 28443643]; CDC6 (IntAct/BioGRID) [PMID 26186194, 28514442, 33961781]; CDH1 (IntAct) [PMID 32814053]; CDK1 (HPRD) [PMID 9926943]; CEBPA (BIND) [PMID 15588942]; CEBPD (BIND) [PMID 15588942].
TGFBR2 interacts with CEBPE (BIND) [PMID 15588942]; CKAP5 (BioGRID) [PMID 28443643]; CLU (BIND/BioGRID/HPRD) [PMID 8555189]; COPB2 (BioGRID) [PMID 28443643]; COQ8B (BioGRID) [PMID 28443643]; CREBBP (BIND) [PMID 15619633]; CRIPTO (BioGRID) [PMID 28126904]; CSNK1D (IntAct) [PMID 32814053]; CTDNEP1 (BioGRID) [PMID 26186194]; CTNNB1 (BioGRID/HPRD) [PMID 12000714]; CUL1 (BioGRID) [PMID 28443643]; CXorf58 (BioGRID) [PMID 33961781]; CYP51A1 (BioGRID) [PMID 28443643]; DAB2 (IntAct/BioGRID/HPRD) [PMID 11387212]; DAXX (IntAct/BioGRID/HPRD) [PMID 11483955]; DDR1 (BioGRID) [PMID 33961781]; DDX18 (BioGRID) [PMID 28443643]; DDX19B (IntAct) [PMID 32814053]; DDX27 (BioGRID) [PMID 28443643]; DENND6A (IntAct/BioGRID) [PMID 26186194, 28514442, 33961781]; DIDO1 (IntAct) [PMID 34591642]; DIP2A (BioGRID) [PMID 26186194]; DNASE1L1 (IntAct) [PMID 32814053]; DNMT1 (BIND) [PMID 15688037]; DNMT3A (BIND) [PMID 15688037].
TGFBR2 interacts with DNMT3B (BIND) [PMID 15688037]; DPYSL4 (IntAct) [PMID 32814053]; DSG2 (IntAct) [PMID 34591642]; DYNLT4 (HPRD) [PMID 16982625]; E2F1 (BIND) [PMID 10766737, 11799067]; E2F2 (BIND) [PMID 10766737]; E2F3 (BIND) [PMID 10766737]; E2F4 (BIND) [PMID 10766737, 11799067, 15525513, 15782160]; ECPAS (BioGRID) [PMID 28443643]; EEF1D (BioGRID) [PMID 28443643]; EHD4 (BioGRID) [PMID 26186194]; EIF3A (BioGRID) [PMID 28443643]; EIF3I (BioGRID/HPRD) [PMID 7566156, 9813058]; EIF3M (BioGRID) [PMID 28443643]; ELAVL4 (IntAct) [PMID 32814053]; ELP3 (BIND) [PMID 15616580]; ENG (DIP/BioGRID/HPRD) [PMID 9872992, 12015308, 15702480, 23868260]; ERAL1 (BioGRID) [PMID 28443643]; ERBB2 (IntAct/BioGRID) [PMID 26186194, 28514442, 33961781, 34591642]; ETS2 (IntAct) [PMID 32814053]; FADS2 (BioGRID) [PMID 28443643]; FAF1 (BioGRID) [PMID 28443643]; FAM131B (BioGRID) [PMID 26186194]; FAM171A2 (BioGRID) [PMID 26186194]; FANCC (IntAct/BioGRID) [PMID 24412244].
TGFBR2 interacts with FBXO34 (BioGRID) [PMID 15761153]; FGFR1 (IntAct/BioGRID) [PMID 26186194, 28514442, 33961781]; FGFR4 (BioGRID) [PMID 33961781]; FLI1 (BIND) [PMID 15735734]; FMN2 (IntAct/BioGRID) [PMID 26186194, 28514442, 33961781]; FSTL1 (IntAct) [PMID 20860622]; GNAO1 (IntAct) [PMID 32814053]; GOPC (IntAct/BioGRID) [PMID 21988832]; GPM6A (IntAct) [PMID 32814053]; GTPBP4 (BioGRID) [PMID 28443643]; H3-4 (BIND) [PMID 15619633, 16025112]; H4C1 (BIND/IntAct) [PMID 15688037, 19088080]; H4C11 (BIND/IntAct) [PMID 15688037, 19088080]; H4C12 (BIND/IntAct) [PMID 15688037, 19088080]; H4C13 (BIND/IntAct) [PMID 15688037, 19088080]; H4C14 (BIND/IntAct) [PMID 15688037, 19088080]; H4C15 (BIND/IntAct) [PMID 15688037, 19088080]; H4C16 (BIND/IntAct) [PMID 15688037, 19088080]; H4C2 (BIND/IntAct) [PMID 15688037, 19088080]; H4C3 (BIND/IntAct) [PMID 15688037, 19088080]; H4C4 (BIND/IntAct) [PMID 15688037, 19088080]; H4C5 (BIND/IntAct) [PMID 15688037, 19088080]; H4C6 (BIND/IntAct) [PMID 15688037, 19088080]; H4C8 (BIND/IntAct) [PMID 15688037, 19088080]; H4C9 (BIND/IntAct) [PMID 15688037, 19088080].
TGFBR2 interacts with HDAC1 (BIND) [PMID 15619633, 15688037]; HDAC2 (BIND) [PMID 15619633]; HDAC3 (BIND) [PMID 15619633]; HDAC4 (BIND) [PMID 15619633]; HDAC5 (BIND) [PMID 15619633]; HES1 (BIND) [PMID 15546612]; HK1 (BioGRID) [PMID 28443643]; HSP90AA1 (BioGRID) [PMID 18591668, 22848678]; HTR1A (BioGRID) [PMID 35199941]; HTT (IntAct) [PMID 32814053]; IDH1 (IntAct) [PMID 32814053]; IDH2 (BioGRID) [PMID 28443643]; IFITM3 (BioGRID) [PMID 33961781]; IFNGR1 (IntAct) [PMID 34591642]; INO80C (IntAct) [PMID 32814053]; IQGAP1 (BioGRID) [PMID 23454766]; ISY1 (IntAct) [PMID 32814053]; ITCH (IntAct) [PMID 34591642]; ITGAV (IntAct) [PMID 32814053]; JAK1 (IntAct/BioGRID) [PMID 26186194, 28514442, 33961781]; JUN (BIND) [PMID 15546613]; KAT2B (BIND) [PMID 15616580]; KCNK18 (BIND/BioGRID/HPRD) [PMID 15761153]; KEL (IntAct) [PMID 32814053]; KHSRP (BioGRID) [PMID 28443643].
TGFBR2 interacts with KLK8 (IntAct) [PMID 32814053]; KLRG1 (IntAct) [PMID 32814053]; KRR1 (BioGRID) [PMID 28443643]; KRT25 (BIND) [PMID 15546612]; LNX2 (IntAct) [PMID 32814053]; LRG1 (IntAct/DIP) [PMID 23868260]; LRP10 (IntAct/BioGRID) [PMID 26186194, 28514442, 33961781]; LSR (BioGRID) [PMID 26186194]; MAGT1 (BioGRID) [PMID 28443643]; MAP2K1 (IntAct/BioGRID) [PMID 24412244]; MAP3K7 (BioGRID) [PMID 19556242]; MARCHF1 (BioGRID) [PMID 33961781]; MARCHF7 (IntAct/BioGRID) [PMID 26186194, 28514442, 29794480, 33961781, 34591642]; MAVS (IntAct) [PMID 32814053]; MECP2 (BIND) [PMID 14633992]; MED12 (IntAct) [PMID 23178117]; MFAP3 (IntAct/BioGRID) [PMID 26186194, 28514442, 33961781]; MFSD10 (IntAct) [PMID 32814053]; MTHFD1L (BioGRID) [PMID 28443643]; MTR (BioGRID) [PMID 28443643]; MYADM (IntAct/BioGRID) [PMID 26186194, 28443643, 28514442, 33961781]; MYC (IntAct) [PMID 32814053]; MYNN (IntAct) [PMID 32814053]; MYOF (BioGRID) [PMID 33961781]; NDFIP1 (IntAct/BioGRID) [PMID 26186194, 28514442].
TGFBR2 interacts with NELL2 (IntAct) [PMID 32814053]; NPLOC4 (IntAct/BioGRID) [PMID 28443643, 32814053]; NRP1 (BioGRID) [PMID 20675371, 21186301]; NRP2 (BioGRID) [PMID 21186301]; NSD3 (IntAct) [PMID 32814053]; NSL1 (IntAct) [PMID 32814053]; OCLN (BioGRID) [PMID 15761153]; OSMR (BioGRID) [PMID 33961781]; OSR1 (BIND/HPRD) [PMID 15761153]; OXSR1 (BioGRID) [PMID 15761153]; PAK1 (BIND/BioGRID/HPRD) [PMID 15761153]; PCSK7 (IntAct) [PMID 32814053]; PDGFRA (IntAct/BioGRID) [PMID 21988832]; PEG10 (BioGRID) [PMID 15611116]; PEX3 (BioGRID) [PMID 28443643]; PGK1 (BioGRID) [PMID 28443643]; PIAS2 (BIND) [PMID 15580267]; PIGV (IntAct) [PMID 32814053]; PIK3CB (IntAct/BioGRID) [PMID 26186194, 28514442, 33961781]; PIK3R1 (IntAct/BioGRID) [PMID 9435577, 15657037, 26186194, 28514442, 33961781]; PIK3R2 (IntAct/BioGRID/HPRD) [PMID 9435577, 26186194, 28514442, 33961781]; PIK3R3 (IntAct/BioGRID) [PMID 26186194, 28514442, 33961781]; PKM (BioGRID) [PMID 28443643]; PKN2 (IntAct/BioGRID) [PMID 26186194, 28514442, 33961781]; PKN3 (IntAct/BioGRID) [PMID 26186194, 28514442, 33961781].
TGFBR2 interacts with PLAA (BioGRID) [PMID 28443643]; PLEKHH3 (IntAct/BioGRID) [PMID 26186194, 28514442, 33961781]; PLPPR1 (IntAct) [PMID 32814053]; PML (BIND/HPRD) [PMID 15356634]; POLR2A (BIND) [PMID 15546612]; PPARA (IntAct) [PMID 32814053]; PPP1CA (BIND) [PMID 15761153]; PPP1R16B (BioGRID) [PMID 15761153]; PPP2CB (IntAct/BioGRID) [PMID 24412244]; PSMA3 (BioGRID) [PMID 28443643]; PSMA4 (BioGRID) [PMID 28443643]; PSMC1 (BioGRID) [PMID 28443643]; PSMC4 (BioGRID) [PMID 28443643]; PSMD11 (BioGRID) [PMID 28443643]; PSMD13 (BioGRID) [PMID 28443643]; PSMD14 (BioGRID) [PMID 28443643, 30745168, 31685442]; PSMD2 (IntAct) [PMID 32814053]; PTN (IntAct) [PMID 32814053]; PTPRD (BioGRID) [PMID 33961781]; PTPRF (BioGRID) [PMID 26186194, 33961781]; PTPRS (IntAct/BioGRID) [PMID 26186194, 28514442, 33961781]; RAB6A (BioGRID) [PMID 26186194]; RAB6B (IntAct/BioGRID) [PMID 26186194, 28514442, 33961781]; RAPSN (IntAct) [PMID 32814053]; RASSF1 (BioGRID) [PMID 27292796].
TGFBR2 interacts with RBL2 (BIND) [PMID 15525513]; RBM5 (IntAct) [PMID 32814053]; RBPJ (BIND) [PMID 15546612]; RCE1 (BioGRID) [PMID 28443643]; RCVRN (IntAct/BioGRID) [PMID 21988832]; RELT (IntAct/BioGRID) [PMID 26186194, 28514442, 33961781]; REST (BIND) [PMID 15035981]; RHBDD2 (IntAct) [PMID 32814053]; RHBDF2 (IntAct/BioGRID) [PMID 33961781, 34591642]; RILP (IntAct) [PMID 32814053]; RNF149 (BioGRID) [PMID 33961781]; RPL37A (IntAct) [PMID 32814053]; RPL8 (BioGRID) [PMID 28443643]; RPS3A (BioGRID) [PMID 28443643]; RSL1D1 (BioGRID) [PMID 28443643]; SBF1 (IntAct/BioGRID) [PMID 26186194, 28514442, 33961781]; SCRIB (BIND) [PMID 15761153]; SCUBE3 (IntAct) [PMID 21441952]; SEC63 (BioGRID) [PMID 28443643]; SERBP1 (IntAct) [PMID 32814053]; SGCA (IntAct) [PMID 32814053]; SH3KBP1 (BioGRID) [PMID 26169354]; SHC1 (IntAct) [PMID 17440088, 17673906]; SIGMAR1 (IntAct) [PMID 32814053]; SIN3A (IntAct) [PMID 19088080].
TGFBR2 interacts with SLC20A1 (BioGRID) [PMID 33961781]; SLC25A31 (BioGRID) [PMID 33961781]; SLC44A5 (IntAct) [PMID 32814053]; SLC7A1 (BioGRID) [PMID 28443643]; SMAD2 (BioGRID) [PMID 9463378, 35721120]; SMAD3 (BIND/BioGRID/HPRD) [PMID 8774881, 35721120]; SMAD4 (BIND/HPRD) [PMID 8774881]; SMAD7 (BioGRID/HPRD) [PMID 9335507, 11163210, 11278251, 25149540]; SMARCA4 (BIND) [PMID 15035981, 15616580]; SMARCA5 (BIND) [PMID 15616580]; SMARCC2 (BIND) [PMID 15035981]; SMURF1 (BioGRID/HPRD) [PMID 11278251, 27048878]; SMURF2 (BioGRID) [PMID 11163210, 25149540, 35017630]; SNRNP35 (IntAct) [PMID 32814053]; SNX20 (IntAct) [PMID 32814053]; SNX6 (BioGRID/HPRD) [PMID 11279102]; SP1 (BIND) [PMID 15619633]; SP3 (BIND) [PMID 15619633]; SP6 (IntAct) [PMID 19088080, 32814053]; SPSB1 (BioGRID) [PMID 26032413]; SPTAN1 (BioGRID) [PMID 28443643]; SQSTM1 (BioGRID) [PMID 34000385]; STAT1 (BioGRID) [PMID 28443643]; STRAP (BioGRID/HPRD) [PMID 9856985, 10757800]; STT3A (IntAct) [PMID 32814053].
TGFBR2 interacts with SUMO2 (IntAct) [PMID 34591642]; SUPT16H (BIND) [PMID 15546612]; SUV39H1 (IntAct) [PMID 32814053]; TCOF1 (IntAct) [PMID 32814053]; TERT (BioGRID) [PMID 23741361]; TGFB1 (BIND/IntAct/DIP/BioGRID/HPRD) [PMID 1333888, 7706250, 7744874, 7852346, 7878020, 7935686 and 12 more]; TGFB1I1 (HPRD) [PMID 12421567]; TGFB2 (BioGRID/HPRD) [PMID 8106553, 11157754, 12729750]; TGFB3 (BIND/IntAct/DIP/BioGRID) [PMID 7852346, 7878020, 9872992, 11157754, 11382746, 11850637 and 2 more]; TGFBR1 (BIND/IntAct/DIP/BioGRID/HPRD) [PMID 1333888, 7878020, 7890683, 8047140, 8246946, 8388127 and 17 more]; TGFBR3 (DIP/BioGRID/HPRD) [PMID 8106553, 11323414]; TGFBRAP1 (BioGRID/HPRD) [PMID 11278302]; TMEM200A (BioGRID) [PMID 33961781]; TNFRSF10A (BioGRID) [PMID 33961781]; TNFRSF10B (BioGRID) [PMID 33961781]; TNXB (IntAct) [PMID 35443807]; TOLLIP (IntAct) [PMID 34591642]; TRAF3IP3 (IntAct) [PMID 32814053]; TRAF4 (BioGRID) [PMID 23973329]; TRAF6 (BioGRID) [PMID 18922473, 26807171]; TRAM1 (BioGRID) [PMID 28443643]; TRAP1 (HPRD) [PMID 11278302]; TRIM25 (BioGRID) [PMID 29117863]; TRIM43 (IntAct) [PMID 32814053]; TRIM67 (BioGRID) [PMID 36215168].
TGFBR2 interacts with TRMO (IntAct/BioGRID) [PMID 24412244]; TSC22D1 (BioGRID) [PMID 21791611]; TSSK1B (BIND/HPRD) [PMID 15761153]; TYK2 (BioGRID) [PMID 26186194]; U2SURP (BioGRID) [PMID 28443643]; UFD1 (BioGRID) [PMID 28443643]; UMPS (BioGRID) [PMID 33961781]; USP2 (BioGRID) [PMID 29490279]; USP25 (IntAct) [PMID 32814053]; USP8 (BioGRID) [PMID 35811497]; VCF1 (IntAct) [PMID 32814053]; VCP (BioGRID) [PMID 28443643]; VIRMA (BioGRID) [PMID 29507755]; WDR44 (BioGRID) [PMID 26186194, 33961781]; WDR6 (BioGRID) [PMID 28443643]; WT1 (IntAct) [PMID 32814053]; WWP2 (IntAct) [PMID 34591642]; YBX1 (IntAct) [PMID 34591642]; YES1 (BioGRID) [PMID 33961781]; YTHDF2 (BioGRID) [PMID 28443643]; YY1 (IntAct) [PMID 32814053]; ZFYVE9 (HPRD) [PMID 9865696, 12717440]; ZNF510 (IntAct/BioGRID) [PMID 24412244].
TGFBR2 is in a complex with PARD6A (CORUM) [PMID 15761148]; SMAD3 (CORUM) [PMID 8774881]; SMAD7 (CORUM) [PMID 11163210, 11278251]; SMURF1 (CORUM) [PMID 11278251]; SMURF2 (CORUM) [PMID 11163210]; TGFB1 (CORUM) [PMID 7521335, 8051105, 11752591, 16289576]; TGFB3 (CORUM) [PMID 11752591, 11850637, 16289576]; TGFBR1 (IntAct/CORUM) [PMID 1333888, 8051105, 8679613, 8774881, 8819159, 9311995 and 14 more].